# Diaphragmatic weakness

Organism: Homo sapiens
Source: Human Phenotype Ontology gene annotations

A decrease in the strength of the diaphragm.

Genes with this phenotype in their diseases (13):
- CHRNA1 (cholinergic receptor nicotinic alpha 1 subunit): myasthenic syndrome, congenital, 1A, slow-channel (OMIM:601462, 2/4)
- COL12A1 (collagen type XII alpha 1 chain): Ullrich congenital muscular dystrophy (ORPHA:75840, frequent)
- COL6A1 (collagen type VI alpha 1 chain): Ullrich congenital muscular dystrophy (ORPHA:75840, frequent)
- COL6A2 (collagen type VI alpha 2 chain): Ullrich congenital muscular dystrophy (ORPHA:75840, frequent)
- COL6A3 (collagen type VI alpha 3 chain): Ullrich congenital muscular dystrophy (ORPHA:75840, frequent)
- DNAJB4 (DnaJ heat shock protein family (Hsp40) member B4): congenital myopathy 21 with early respiratory failure (OMIM:620326, 4/4)
- IGHMBP2 (immunoglobulin mu DNA binding protein 2): autosomal recessive distal spinal muscular atrophy 1 (OMIM:604320)
- MEGF10 (multiple EGF like domains 10): MEGF10-related myopathy (OMIM:614399)
- PMP22 (peripheral myelin protein 22): Charcot-Marie-Tooth disease type 1A (ORPHA:101081, occasional)
- RFC4 (replication factor C subunit 4): Morimoto-Ryu-Malicdan neuromuscular syndrome (OMIM:621010, 5/9)
- SLC52A3 (solute carrier family 52 member 3): progressive bulbar palsy (OMIM:211500); Brown-Vialetto-van Laere syndrome 1 (OMIM:211530)
- TRPV4 (transient receptor potential cation channel subfamily V member 4): Charcot-Marie-Tooth disease axonal type 2C (OMIM:606071); scapuloperoneal spinal muscular atrophy, autosomal dominant (OMIM:181405)
- TTN (titin): myopathy, myofibrillar, 9, with early respiratory failure (OMIM:603689)

Further genes annotated to more specific terms (5):
- MORC2 (MORC family CW-type zinc finger 2)
- GAA (alpha glucosidase)
- REEP1 (receptor accessory protein 1)
- BAG3 (BAG cochaperone 3)
- TPI1 (triosephosphate isomerase 1)

Identifier: HP:0009113
Synonyms: Diaphragmatic paraparesis; Weak diaphragm
Parent terms: is a Muscle weakness
Child terms with annotated genes: Diaphragmatic paralysis (7)
